Organism: Drosophila melanogaster
Source: Gene Ontology annotations
Aspect: cellular component
Evidence codes: IBA biological aspect of ancestor

Genes annotated directly (1):
- Xpc (Xeroderma pigmentosum, complementation group C): part of, IBA

GO term: XPC complex
A nucleotide-excision repair complex that is involved in damage sensing during global genome nucleotide excision repair (GG-NER). It is part of the pre-incision (or initial recognition) complex bound to sites of DNA damage. In human, it is composed of XPC, RAD23B and CETN2.
Identifier: GO:0071942
Parent terms: is a nucleotide-excision repair complex
